# defense response (GO:0006952)

Organism: Mus musculus
Source: miEAA, GO Annotations indirect mature

microRNAs (100):
- mmu-let-7b-5p
- mmu-miR-106a-5p
- mmu-miR-106b-5p
- mmu-miR-1195
- mmu-miR-1199-5p
- mmu-miR-124-3p
- mmu-miR-125a-5p
- mmu-miR-125b-5p
- mmu-miR-129-5p
- mmu-miR-130b-3p
- mmu-miR-135a-2-3p
- mmu-miR-136-5p
- mmu-miR-139-5p
- mmu-miR-146a-5p
- mmu-miR-148a-3p
- mmu-miR-15a-5p
- mmu-miR-17-5p
- mmu-miR-181a-5p
- mmu-miR-181b-5p
- mmu-miR-1903
- mmu-miR-1960
- mmu-miR-19a-3p
- mmu-miR-19b-3p
- mmu-miR-20a-5p
- mmu-miR-223-3p
- mmu-miR-23a-3p
- mmu-miR-23b-3p
- mmu-miR-291b-3p
- mmu-miR-296-3p
- mmu-miR-297b-3p
- mmu-miR-298-5p
- mmu-miR-299a-3p
- mmu-miR-29b-2-5p
- mmu-miR-3065-5p
- mmu-miR-3082-3p
- mmu-miR-3082-5p
- mmu-miR-3084-3p
- mmu-miR-3087-3p
- mmu-miR-3089-5p
- mmu-miR-3102-3p
- mmu-miR-3105-5p
- mmu-miR-3110-5p
- mmu-miR-324-3p
- mmu-miR-329-5p
- mmu-miR-340-5p
- mmu-miR-3470b
- mmu-miR-3473c
- mmu-miR-3474
- mmu-miR-351-5p
- mmu-miR-3572-3p
- mmu-miR-363-5p
- mmu-miR-376b-3p
- mmu-miR-3964
- mmu-miR-466a-3p
- mmu-miR-466d-3p
- mmu-miR-466d-5p
- mmu-miR-466e-3p
- mmu-miR-466f-3p
- mmu-miR-466h-5p
- mmu-miR-466i-5p
- mmu-miR-466j
- mmu-miR-466k
- mmu-miR-466l-5p
- mmu-miR-466m-5p
- mmu-miR-466n-3p
- mmu-miR-466n-5p
- mmu-miR-466q
- mmu-miR-467f
- mmu-miR-467g
- mmu-miR-491-5p
- mmu-miR-5101
- mmu-miR-511-5p
- mmu-miR-5125
- mmu-miR-5129-5p
- mmu-miR-5135
- mmu-miR-592-5p
- mmu-miR-665-3p
- mmu-miR-669b-5p
- mmu-miR-669c-3p
- mmu-miR-669f-3p
- mmu-miR-669m-3p
- mmu-miR-669m-5p
- mmu-miR-669n
- mmu-miR-684
- mmu-miR-692
- mmu-miR-7013-3p
- mmu-miR-709
- mmu-miR-7214-5p
- mmu-miR-7234-5p
- mmu-miR-758-3p
- mmu-miR-759
- mmu-miR-804
- mmu-miR-875-5p
- mmu-miR-876-5p
- mmu-miR-883a-3p
- mmu-miR-883b-3p
- mmu-miR-883b-5p
- mmu-miR-9-5p
- mmu-miR-92a-2-5p
- mmu-miR-93-5p
